Organism: Homo sapiens
Source: Enrichr library PFOCR Pathways 2023
Set type: genes read from a pathway figure of a published paper
Resource: https://pfocr.wikipathways.org/

Genes (9):
EGFR, IFNG, IL22, IL22B, MTOR, STAT1, STAT3, TLR3, TNF

Gene set: PMC6721482 F2
Study: PMC6721482
